GO term: C-acetyltransferase activity
Species: Canis lupus familiaris
Database: Gene Ontology annotations
Description: Catalysis of the transfer of an acetyl group to a carbon atom on the acceptor molecule.
Identifier: GO:0016453
Parent terms: is a acetyltransferase activity
Child terms with annotated genes: acetyl-CoA C-acetyltransferase activity (6); glycine C-acetyltransferase activity (1)
Aspect: molecular function
Evidence codes: IEA electronic annotation

Genes annotated directly (1):
- ACAT1 (acetyl-CoA acetyltransferase 1): enables, IEA

Further genes annotated to more specific terms (6):
- ACAA1 (acetyl-CoA acyltransferase 1)
- ACAA2 (acetyl-CoA acyltransferase 2)
- ACAT2 (acetyl-CoA acetyltransferase 2)
- GCAT (glycine C-acetyltransferase)
- HADHB (hydroxyacyl-CoA dehydrogenase trifunctional multienzyme complex subunit beta)
- LOC481043 (trifunctional enzyme subunit beta, mitochondrial-like)
